GO term: response to selenium ion
Species: Bos taurus
Database: Gene Ontology annotations
Description: Any process that results in a change in state or activity of a cell or an organism (in terms of movement, secretion, enzyme production, gene expression, etc.) as a result of a stimulus from selenium ion.
Identifier: GO:0010269
Parent terms: is a response to chemical
Aspect: biological process
Evidence codes: IBA biological aspect of ancestor; IEA electronic annotation

Genes annotated directly (1):
- GPX1 (glutathione peroxidase 1): involved in, IBA; IEA
